agammaglobulinemia
Xenopus laevis, Alliance of Genome Resources disease annotations

A B cell deficiency that is caused by a reduction in all types of gamma globulins.

Identifier: DOID:2583
Synonyms: agammaglobulinemias; hypogammaglobulinemia; hypogammaglobulinemias; mu heavy chain deficiency
Parent terms: is a monogenic disease; is a lymphoproliferative syndrome; is a B cell deficiency; is a blood protein disease
Child terms with annotated genes: agammaglobulinemia 4 (2); isolated growth hormone deficiency type III (1); neurodevelopmental disorder with hypotonia, poor growth, dysmorphic facies, and agammaglobulinemia (2); agammaglobulinemia 5 (2); agammaglobulinemia 3 (2); agammaglobulinemia 6 (1); agammaglobulinemia 7 (2); agammaglobulinemia 9 (2); agammaglobulinemia 10 (2); autosomal recessive osteopetrosis 7 (2); immunodeficiency 59 (2); common variable immunodeficiency (24); X-linked agammaglobulinemia (3); adenosine deaminase deficiency (3); Agammaglobulinemia 8 (2)
Evidence codes: IEA electronic annotation

Associated genes (5):
- blnk.L (B cell linker L homeolog): implicated via orthology, IEA based on BLNK (Hsa)
- blnk.S (B cell linker S homeolog): implicated via orthology, IEA based on BLNK (Hsa)
- btk.L (Bruton tyrosine kinase L homeolog): implicated via orthology, IEA based on BTK (Hsa)
- lrrc8a.L (leucine rich repeat containing 8 VRAC subunit A L homeolog): implicated via orthology, IEA based on LRRC8A (Hsa)
- lrrc8a.S (leucine rich repeat containing 8 VRAC subunit A S homeolog): implicated via orthology, IEA based on LRRC8A (Hsa)

Further genes annotated to more specific terms (46):
- ada.2.S (adenosine deaminase, gene 2 S homeolog)
- ada.L (adenosine deaminase L homeolog)
- ada.S (adenosine deaminase S homeolog)
- cd19.L (CD19 molecule L homeolog)
- cd79a.L (CD79a molecule L homeolog)
- cd79a.S (CD79a molecule S homeolog)
- cd79b.L (CD79b molecule L homeolog)
- cd81.L (CD81 protein L homeolog)
- cd81.S (CD81 protein S homeolog)
- dclre1c.S (DNA cross-link repair 1C S homeolog)
- hyou1.L (hypoxia up-regulated 1 L homeolog)
- hyou1.S (hypoxia up-regulated 1 S homeolog)
- ikzf1.L (IKAROS family zinc finger 1 L homeolog)
- ikzf1.S (IKAROS family zinc finger 1 S homeolog)
- il21r.L (interleukin 21 receptor L homeolog)
- il21r.S (interleukin 21 receptor S homeolog)
- irf2bp2.L (interferon regulatory factor 2 binding protein 2 L homeolog)
- irf2bp2.S (interferon regulatory factor 2 binding protein 2 S homeolog)
- lrba.L (LPS-responsive vesicle trafficking, beach and anchor containing L homeolog)
- lrba.S (LPS-responsive vesicle trafficking, beach and anchor containing S homeolog)
- mbl2.L (mannose binding lectin 2 L homeolog)
- ms4a1.L (membrane spanning 4-domains A1 L homeolog)
- nfkb1.L (nuclear factor of kappa light polypeptide gene enhancer in B-cells 1 L homeolog)
- nfkb1.S (nuclear factor of kappa light polypeptide gene enhancer in B-cells 1 S homeolog)
- nfkb2.L (nuclear factor of kappa light polypeptide gene enhancer in B-cells 2 L homeolog)
- nfkb2.S (nuclear factor of kappa light polypeptide gene enhancer in B-cells 2 S homeolog)
- pecam1.L (platelet and endothelial cell adhesion molecule 1 L homeolog)
- pecam1.S (platelet and endothelial cell adhesion molecule 1 S homeolog)
- pik3r1.L (phosphoinositide-3-kinase regulatory subunit 1 L homeolog)
- pik3r1.S (phosphoinositide-3-kinase regulatory subunit 1 S homeolog)
- prkcd.L (protein kinase C delta L homeolog)
- prkcd.S (protein kinase C delta S homeolog)
- sec61a1.L (Sec61 translocon alpha 1 subunit L homeolog)
- sec61a1.S (Sec61 translocon alpha 1 subunit S homeolog)
- sel1l.L (SEL1L adaptor subunit of SYVN1 ubiquitin ligase L homeolog)
- sel1l.S (SEL1L adaptor subunit of SYVN1 ubiquitin ligase S homeolog)
- sh3kbp1.L (SH3-domain kinase binding protein 1 L homeolog)
- sh3kbp1.S (SH3-domain kinase binding protein 1 S homeolog)
- slc39a7.L (solute carrier family 39 member 7 L homeolog)
- slc39a7.S (solute carrier family 39 member 7 S homeolog)
- spi1.L (Spi-1 proto-oncogene L homeolog)
- spi1.S (Spi-1 proto-oncogene S homeolog)
- tcf3.L (transcription factor 3 L homeolog)
- tcf3.S (transcription factor 3 S homeolog)
- tnfrsf11a.L (tumor necrosis factor receptor superfamily member 11a L homeolog)
- tnfrsf11a.S (tumor necrosis factor receptor superfamily member 11a S homeolog)
